Gene set: cyclin-dependent-kinase-2
Species: Homo sapiens
Database: Harmonizome dataset Phosphosite Textmining Biological Term Annotations
Set type: biological term
Association: protein-biological term associations by occurrence of biological term in abstracts of publications describing phosphosite on protein
Measurement: association by text-mining

Genes (243):
ACACA, AGO2, AGTR1, AKAP12, AKT1, ANKRD17, APC, ARHGAP5, ARHGEF1, ARID4A, ASAP1, ATF1, ATF2, ATM, ATRIP, BAD, BARD1, BRCA1, CABLES1, CBL, CCNA2, CCND1, CCNE1, CCNE2, CCNH,
CCR2, CD5, CDC25A, CDC25B, CDC25C, CDC6, CDK1, CDK2, CDK2AP1, CDK3, CDK4, CDK6, CDK7, CDK9, CDKN1A, CDKN1B, CDKN2D, CDX2, CEBPA, CEBPB, CHEK1, CHEK2, CREB1, CRK, CROCC,
CRYAB, CSF2RB, CSNK2A1, CSNK2A2, CSNK2B, CTBP1, CTLA4, CTNNB1, CXCR4, DAB1, DCLRE1C, DLG1, DNMT1, DOK1, E2F5, EEF2, EGFR, EIF4E, EIF4EBP1, ELK1, EPOR, ERBB2, ESR1, EZH2, EZR,
FEN1, FLNA, FLT1, FOXM1, FOXO1, GAB2, GATA1, GHR, GPAM, GRB2, GRIA1, GRIN1, GRIN2A, GRIN2B, GRK2, GSK3B, GTF2I, H2AX, H3-3A, H3C1, HDAC5, HDAC9, HELB, HEXIM1, HIRA,
HLTF, HMGA1, HSPB1, HTT, ID2, ID3, INCA1, INSR, IP6K2, IRS1, ITGB3, ITGB3BP, JAK1, JAK2, JAK3, JUN, KIF11, LAT, LATS2, LCK, LEPR, LIG3, LMTK2, LRRK2, LYN,
MAP2K3, MAP2K6, MAP3K2, MAP3K5, MAPK1, MAPK14, MAPK3, MAPK8, MAPK9, MAPKAPK2, MAPKAPK3, MAPT, MCM2, MCM3, MCM4, MCM7, MDM2, MDM4, MNAT1, MPL, MSN, MYBL2, MYL12B, MYLK2, MYOD1,
NBN, NCF1, NOS3, NPAT, NPHP1, NPM1, NR1I2, NR3C1, ODC1, OPRD1, OSBP, OSMR, PAG1, PAK1, PARP10, PDCD6IP, PDGFRB, PDHA1, PDPK1, PELP1, PFN1, PGR, PIAS1, PLA2G4A, POLR2A,
PPP1CA, PPP1R12A, PPP2CA, PRKAA1, PRKAR1A, PRLR, PRMT5, PTK2, PTK2B, PTPN11, PTPN6, PTPRE, PXN, RAD9A, RAF1, RAPGEF1, RB1, RBL1, RBL2, RDX, RELA, RET, RHOA, RPS6, RPS6KA1,
RPS6KA3, RPS6KA5, RPS6KB1, RTN4, RUNX2, SF3B1, SH2B1, SIRPA, SIRT2, SKP2, SLC40A1, SMAD2, SMAD3, SNCA, SOCS3, SRC, SSTR2, STAT1, STAT3, STAT5A, STAT5B, STAT6, STK17B, STT3A, SYN1,
TCF3, TFCP2, TGFB1I1, TH, TICRR, TLE1, TP53, TP63, TTK, UBE2A, UBTF, UHRF1, USP37, VHL, VIM, WEE1, ZAP70, ZFP36
